# ZNF45 (zinc finger protein 45)

Organism: Homo sapiens
Source: ChEA3 tissue library, adipose
Content: genes co-expressed with the factor in samples of this tissue

Co-expressed genes (300):
LEMD3, SEC23A, POLR1B, OGFOD1, UTP15, UBE3C, ZNF227, STYX, KBTBD6, FBXO28, FAM114A2, ZNF222, FKTN, NUP133, AASDH, FASTKD2, SLC35A5, KIAA1586, LZIC, POLR2B, TNPO3, ZNF229, IBTK, RANBP6, ZNF17,
PRPSAP2, PIGN, WDR47, ZNF420, LARS1, GTF2H3, TAF2, DNAJC24, DDX20, ZNF260, SKIC3, USO1, ATG16L1, ZNF132, SLC39A9, VCP, ZNF569, TCFL5, HELQ, TMX2P1, TMEM184C, PKIA, RAP1GDS1, PMS2, SMIM13,
FASTKD1, MTFR1, SLC30A6, GEMIN5, PHTF1, REEP3, MAGT1, RBAK, SELENOI, PRORP, ZNF221, DCTN4, NAA50, SLC30A9, TRMT2B, CCNG1, FSBP, METAP1, SPRTN, ZSCAN20, CAND1, AP4E1, SMG8, EDEM3, ZMYM1,
ZNF35, MIB1, GNL3L, SFXN1, PAFAH2, SLC25A13, MFAP3, ELP1, SPAST, PRPF4, TGS1, GALK2, ABCE1, NHEJ1, ANKRD13C, GTF3C3, KLHL12, FERRY3, MSANTD4, TRIM23, FOCAD, LMBRD2, TDP1, GFM1, AP3B1,
SLC25A12, NSF, GZF1, MAK16, SMARCAD1, DPY19L1, GART, INTS4, BZW1P2, PLRG1, ZNF852, AFG3L2, RRM2B, MIER3, FAF2, CCDC126, FASTKD5, RRP36, YME1L1, ZBTB11, GTPBP8, TRIM37, MKRN2, UBE4A, TMTC3,
TRAPPC11, PTPDC1, ENOX1, YRDC, POT1, ZW10, SLC9A6, RAB3GAP1, KDM1B, RDH11, ZNF416, GOSR2, NDC1, PPAT, NOC3L, SSR1, ZBTB5, SLC25A32, ZKSCAN5, ARL6, INTS8, ACAP2, TMED10, ZNF565, AREL1,
NECAP1, C1orf74, FRRS1, RARS1, ZNF461, ZUP1, CCDC43, TRIM32, SEC23B, ZNF146, TFB2M, DARS2, MRPS10, OMA1, IPPK, SPATA31H1, TM7SF3, GUF1, INTS2, RBBP9, PREPL, TNPO1, RPE, PDCD11, NUP88,
ASCC3, G3BP1, WDCP, ZRANB3, DNAJC16, NUDT4B, NUDT4P2, B3GALNT2, IARS1, EXOC8, ERCC8, IFT74, TEFM, ZNF197, BBS4, PHOSPHO2, YARS2, PAFAH1B2, LARS2, TFAM, COPB1, CARNMT1, UHMK1, FANCM, VPS50,
ELP2, GTF2E1, LTN1, AIRIM, MRPS27, TP53RK, GTPBP4, INTS13, SRPK1, NSUN3, ZNF79, HBS1L, VANGL1, MRPS30, ZNF143, TRIT1, SNX14, PTPN13, FSAF1, KDM1A, PTCD3, POLR3B, HCFC2, CAPRIN1, CMTR2,
FASTKD3, USP38, CCT3, PPP4R2, ZFP82, STARD4, ATR, SCFD2, ZNF597, TOMM70, C5orf22, FBXO22, TRMT61B, CYP51A1, KLHL28, BBS7, AKAP10, MRPL47, ARFGEF2, PMS1, TRMT10C, KLHL9, ZNF436, CASP7, GATC,
DHX29, UMPS, EFR3A, FBXO8, PRMT3, ZNF770, ARMC8, STK17A, ZYG11B, CCNB1IP1, PDSS2, SLC25A17, OCRL, MED20, ARMCX5, DCAF17, FANCE, GPR180, WASHC4, ZNF846, TMEM117, UPRT, TTI1, SNX19, MSMO1,
DHX32, GRSF1, TDG, POP1, TIPRL, DNAI3, KLHL18, SUGCT, ATG4A, AEN, TMEM181, ZNF280C, XPNPEP1, GBE1, NANP, TTLL11, ZNF616, SMU1, CPD, LNPK, AGK, GTPBP10, RPS6KC1, GFM2, ZNF613
